Kinase: FLT4 (fms related receptor tyrosine kinase 4)
Species: Homo sapiens
Database: KEA3, STRING.bind library
Content: physical partners from STRING

Interacting proteins (82):
A1BG-AS1, ANOS1, CBL, CBLB, CBLC, CCBE1, CD2AP, CDC42, CLEC14A, COL1A1, COL1A2, CRK, CRKL, DAB2, DOCK1, DOCK2, DOCK3, DOCK4, DOCK5, EGFR, ENTHD1, EPN1, EPN2, EPN3, ERBB2,
ERBB3, ERBB4, FLRT3, FLT1, FN1, FRK, FYN, GRAP, GRAP2, GRAPL, GRB2, HSPG2, INPPL1, INSR, INSRR, ITGA1, ITGA2, ITGA4, ITGA5, ITGB1, KDR, KL, KLB, LCT, LCTL,
LRRK1, LRRK2, NCK1, NCK2, NRP1, NRP2, PDGFA, PDGFB, PECAM1, PGF, PIK3CA, PIK3CB, PIK3CD, PIK3CG, PIK3R1, PIK3R2, PIK3R3, PLCG1, PLCG2, PTPN14, PTPRQ, RPS27A, SHC1, SHC2, SHC3,
SHC4, SRC, VEGFA, VEGFB, VEGFC, VEGFD, YES1
